# bile acid biosynthetic process

Organism: Xenopus laevis
Source: Gene Ontology annotations
Aspect: biological process
Evidence codes: IEA electronic annotation

The chemical reactions and pathways resulting in the formation of bile acids, any of a group of steroid carboxylic acids occurring in bile.

Genes annotated directly: acts upstream of or within, IEA (7):
osbpl6.S akr1d1.S cyp7a1.S cyp7a1.L osbpl6.L osbpl3.S osbpl3.L

Identifier: GO:0006699
Synonyms: bile acid anabolism; bile acid biosynthesis; bile acid formation; bile acid synthesis
Parent terms: is a bile acid metabolic process; is a monocarboxylic acid biosynthetic process
